protein C inhibitor-coagulation factor Xa complex
Canis lupus familiaris, Gene Ontology annotations

A heterodimeric protein complex that contains protein C inhibitor (SERPINA5) and coagulation factor Xa (F10); formation of the complex inhibits the serine protease activity of coagulation factor Xa.

Identifier: GO:0097182
Synonyms: PCI-coagulation factor Xa complex; plasma serine protease inhibitor-coagulation factor Xa complex; serpin A5-coagulation factor Xa complex; SERPINA5-coagulation factor Xa complex
Parent terms: is a serine protease inhibitor complex
Aspect: cellular component
Evidence codes: IEA electronic annotation

Genes annotated directly (1):
- SERPINA5 (serpin family A member 5): part of, IEA
